# polyphosphate:AMP phosphotransferase activity

Organism: Escherichia coli K-12
Source: Gene Ontology annotations
Aspect: molecular function
Evidence codes: IMP mutant phenotype

Catalysis of the reaction: (polyphosphate)n + AMP = (polyphosphate)n-1 + ADP.

Genes annotated directly (1):
- ppk (polyphosphate kinase): enables, IMP PMID:11106368

Identifier: GO:0043751
Synonyms: PAP
Parent terms: is a phosphotransferase activity, phosphate group as acceptor
